FASTK (Fas activated serine/threonine kinase)
Homo sapiens, KEA3, mentha library

Content: binding partners from mentha

Interacting proteins (14):
HSP90AA1 HSP90AB1 CRK CALCOCO2 TIA1 CHERP WIPF1 MDFI HNRNPH2 TNKS2 RBPMS ESRRG TOP3B PRPF31
